Organism: Homo sapiens
Source: Human Protein Atlas

Genes (292):
- BMPR1B: (cancer enhanced, 14.0 nTPM)
- LRRC56: (cancer enhanced, 2.4 nTPM)
- GLYATL3: (cancer enhanced, 1.8 nTPM)
- USP9Y: (cancer enhanced, 30.4 nTPM)
- UGT2B28: (cancer enriched, 4.1 nTPM)
- MB: (cancer enhanced, 80.1 nTPM)
- CKB: (cancer enhanced, 769.0 nTPM)
- PACSIN1: (cancer enhanced, 9.9 nTPM)
- PLA2G7: (cancer enriched, 15.1 nTPM)
- SRRM4: (cancer enhanced, 5.1 nTPM)
- DDX53: (cancer enhanced, 1.0 nTPM)
- NXF2B: (cancer enhanced, 3.0 nTPM)
- HERC3: (cancer enhanced, 37.0 nTPM); (cancer enhanced, 5.1 nTPM)
- C1orf116: (cancer enhanced, 57.3 nTPM)
- RNF225: (cancer enhanced, 1.1 nTPM)
- TMEM150C: (cancer enhanced, 12.3 nTPM)
- GLYATL1: (cancer enriched, 68.5 nTPM)
- POU2AF3: (cancer enhanced, 34.2 nTPM)
- AZGP1: (cancer enhanced, 78.4 nTPM)
- HLA-DMB: (cancer enhanced, 10.7 nTPM)
- TBL1Y: (cancer enhanced, 1.9 nTPM)
- SLITRK3 (SLIT and NTRK like family member 3): (cancer enhanced, 2.8 nTPM)
- ALOX15: (cancer enhanced, 24.6 nTPM)
- PLEKHB1: (cancer enhanced, 59.4 nTPM)
- PNPLA7: (cancer enhanced, 5.4 nTPM)
- OPRK1: (cancer enhanced, 3.8 nTPM)
- HOXB13: (cancer enriched, 151.6 nTPM)
- CLDN8: (cancer enhanced, 8.7 nTPM)
- ASCL1: (group enriched, 57.5 nTPM)
- TRGC2: (group enriched, 10.5 nTPM)
- SMIM34: (group enriched, 3.9 nTPM)
- CYP2C9: (cancer enhanced, 1.6 nTPM)
- CACNG5: (cancer enhanced, 1.0 nTPM)
- HRNR: (cancer enhanced, 3.0 nTPM)
- RIMS1: (cancer enhanced, 3.7 nTPM)
- RLN1 (relaxin 1): (cancer enriched, 6.5 nTPM)
- STXBP5L: (cancer enhanced, 6.8 nTPM)
- FOXA1: (group enriched, 122.3 nTPM)
- MAP9: (cancer enhanced, 32.1 nTPM)
- TM7SF2: (cancer enhanced, 109.3 nTPM)
- BMX: (group enriched, 2.0 nTPM)
- KCNJ3: (cancer enhanced, 2.9 nTPM)
- FFAR2: (cancer enhanced, 2.8 nTPM)
- DNASE2B: (cancer enhanced, 4.1 nTPM)
- PATE2: (cancer enhanced, 1.2 nTPM)
- EPHX2: (cancer enhanced, 37.9 nTPM)
- RIC3: (cancer enhanced, 4.0 nTPM)
- GRPR: (cancer enhanced, 12.1 nTPM)
- RANBP3L: (cancer enhanced, 1.6 nTPM)
- RASSF3: (cancer enhanced, 128.3 nTPM)
- ACP4: (cancer enhanced, 3.5 nTPM)
- KIF19: (group enriched, 4.4 nTPM)
- PRRT1B: (cancer enhanced, 9.3 nTPM)
- KCNH6: (cancer enhanced, 5.3 nTPM)
- BMP8A: (cancer enhanced, 7.3 nTPM)
- PLA2G4F: (cancer enhanced, 3.4 nTPM)
- HPN: (group enriched, 66.2 nTPM)
- ERG: (group enriched, 21.4 nTPM)
- PRKD1: (cancer enhanced, 16.0 nTPM)
- NKX3-1: (cancer enriched, 238.2 nTPM)
- ATP8A2: (cancer enriched, 5.2 nTPM)
- ACSM1: (cancer enhanced, 3.0 nTPM)
- ZBTB16: (group enriched, 15.7 nTPM)
- MTARC1: (cancer enhanced, 72.4 nTPM)
- LMAN1L: (cancer enriched, 5.2 nTPM)
- KLK4: (cancer enriched, 107.3 nTPM)
- ADRA2A: (cancer enhanced, 11.9 nTPM)
- EDA: (cancer enhanced, 6.1 nTPM)
- TRPV6: (cancer enhanced, 11.5 nTPM)
- WNT8B: (cancer enhanced, 1.8 nTPM)
- RORC: (cancer enhanced, 4.8 nTPM)
- DEFB132: (cancer enriched, 6.3 nTPM)
- HPR: (group enriched, 3.5 nTPM)
- RGS11: (cancer enhanced, 4.1 nTPM)
- FOXN4: (cancer enhanced, 3.4 nTPM)
- PPP3CA: (cancer enhanced, 144.0 nTPM)
- KLHL1: (cancer enriched, 3.0 nTPM)
- PRAMEF9: (cancer enhanced, 1.2 nTPM)
- OR51E1: (group enriched, 7.0 nTPM)
- ST6GALNAC1: (cancer enhanced, 16.8 nTPM)
- ABCC4: (cancer enhanced, 68.3 nTPM)
- DCAF12L2: (cancer enhanced, 1.3 nTPM)
- UGT2B17: (group enriched, 12.6 nTPM)
- PEBP4: (cancer enriched, 9.4 nTPM)
- NWD1 (NACHT and WD repeat domain containing 1): (cancer enhanced, 1.3 nTPM)
- CRYM: (cancer enhanced, 38.8 nTPM)
- SLC6A11: (cancer enhanced, 7.2 nTPM)
- ZMYND12: (cancer enhanced, 1.6 nTPM)
- FOLH1: (group enriched, 262.4 nTPM)
- SLC4A10: (cancer enhanced, 1.8 nTPM)
- NAALADL2: (cancer enhanced, 4.9 nTPM)
- TCERG1L: (cancer enhanced, 3.3 nTPM)
- CEACAM20: (cancer enriched, 21.8 nTPM)
- RGS2: (cancer enhanced, 96.6 nTPM)
- ARHGEF38: (cancer enhanced, 4.3 nTPM)
- TP53INP1: (group enriched, 61.5 nTPM)
- ABCC11: (group enriched, 4.7 nTPM)
- DAPL1: (cancer enriched, 275.2 nTPM)
- STX19: (cancer enhanced, 5.4 nTPM)
- SPON2: (cancer enriched, 639.9 nTPM)
- GRK1: (cancer enriched, 1.1 nTPM)
- GHRHR: (cancer enriched, 2.1 nTPM)
- FAAH: (cancer enhanced, 32.7 nTPM)
- TMEFF2: (group enriched, 27.6 nTPM)
- SYNE4: (cancer enhanced, 30.1 nTPM)
- LGI1: (cancer enhanced, 3.0 nTPM)
- HSD11B2: (cancer enhanced, 15.6 nTPM)
- UPK3A: (cancer enhanced, 6.3 nTPM)
- RFPL2: (cancer enhanced, 1.3 nTPM)
- MYRIP: (group enriched, 6.3 nTPM)
- IGHV3-38: (cancer enriched, 1.4 nTPM)
- KLK2: (cancer enriched, 207.3 nTPM)
- PTPRB: (cancer enhanced, 10.7 nTPM)
- LDHD: (cancer enhanced, 10.9 nTPM)
- TRIM49D2: (cancer enriched, 1.9 nTPM)
- AR: (cancer enriched, 91.0 nTPM)
- SPMAP2: (cancer enhanced, 9.8 nTPM)
- CYP4X1: (cancer enhanced, 11.6 nTPM)
- SLC30A4: (cancer enriched, 28.5 nTPM)
- PTK2B (protein tyrosine kinase 2 beta): (group enriched, 37.4 nTPM)
- FOXB1: (cancer enhanced, 3.1 nTPM)
- STEAP1: (cancer enhanced, 177.2 nTPM)
- TRPM8: (group enriched, 13.1 nTPM)
- SLC25A21 (solute carrier family 25 member 21): (cancer enhanced, 11.7 nTPM)
- NUPR1: (cancer enhanced, 199.5 nTPM)
- PCDH11Y: (cancer enhanced, 1.1 nTPM)
- NPY: (group enriched, 285.9 nTPM)
- KLK15: (cancer enhanced, 2.4 nTPM)
- SFRP5: (cancer enhanced, 8.8 nTPM)
- PI3: (cancer enhanced, 235.4 nTPM)
- SLC60A1: (cancer enhanced, 4.7 nTPM)
- TRIM36: (cancer enhanced, 22.2 nTPM)
- MSMP: (cancer enriched, 70.9 nTPM)
- SMPDL3A (sphingomyelin phosphodiesterase acid like 3A): (cancer enhanced, 39.9 nTPM)
- SLC45A3: (cancer enriched, 115.8 nTPM)
- FSCN2: (cancer enhanced, 3.7 nTPM)
- RAB26 (RAB26, member RAS oncogene family): (cancer enhanced, 17.2 nTPM)
- LRRC26 (leucine rich repeat containing 26): (group enriched, 35.9 nTPM)
- GPR158: (cancer enriched, 10.9 nTPM)
- ZNF385B: (cancer enhanced, 14.3 nTPM)
- ACP3 (acid phosphatase 3): (cancer enriched, 250.9 nTPM)
- APOD: (group enriched, 92.2 nTPM)
- PLEKHD1: (cancer enhanced, 2.5 nTPM)
- EFCAB12: (cancer enhanced, 1.2 nTPM)
- ADAM7 (ADAM metallopeptidase domain 7): (cancer enriched, 2.5 nTPM)
- ETV1: (cancer enhanced, 72.9 nTPM)
- NEUROG3: (cancer enriched, 6.3 nTPM)
- PRUNE2: (cancer enhanced, 50.0 nTPM)
- TDRD1: (cancer enhanced, 5.8 nTPM)
- CFC1: (group enriched, 13.7 nTPM)
- TRGJ1: (cancer enriched, 23.8 nTPM)
- MAOA: (cancer enhanced, 69.7 nTPM)
- NKX2-1: (group enriched, 35.1 nTPM)
- UGT2B11: (group enriched, 16.3 nTPM)
- FOXD4: (cancer enriched, 8.6 nTPM)
- TRIM49D1 (tripartite motif containing 49D1): (cancer enhanced, 5.5 nTPM)
- PPFIA2: (group enriched, 18.4 nTPM)
- TMEM179: (cancer enhanced, 16.7 nTPM)
- PLA2G3: (cancer enhanced, 11.5 nTPM)
- PEG3: (cancer enhanced, 62.9 nTPM)
- RAB6C: (group enriched, 4.3 nTPM)
- FKBP5: (cancer enhanced, 127.9 nTPM)
- BEND4: (group enriched, 5.7 nTPM)
- DNAH8: (cancer enhanced, 2.5 nTPM)
- SLC17A4 (solute carrier family 17 member 4): (cancer enhanced, 3.0 nTPM)
- GADD45G (growth arrest and DNA damage inducible gamma): (cancer enhanced, 26.0 nTPM)
- EIF4EBP3: (cancer enhanced, 38.6 nTPM)
- UGT2B15: (cancer enriched, 9.8 nTPM)
- IMPG1: (cancer enhanced, 2.0 nTPM)
- HMGCS2: (cancer enhanced, 43.9 nTPM)
- PRLHR: (cancer enhanced, 1.4 nTPM)
- MYBPC1: (group enriched, 9.0 nTPM)
- MESP1: (cancer enhanced, 23.8 nTPM)
- SELENBP1: (group enriched, 110.8 nTPM)
- MMP20: (group enriched, 2.6 nTPM)
- SMIM28: (group enriched, 2.2 nTPM)
- CAB39L: (cancer enhanced, 33.2 nTPM)
- PRAC1: (cancer enriched, 459.9 nTPM)
- ARHGAP6: (cancer enriched, 22.1 nTPM)
- GPR149: (cancer enriched, 1.0 nTPM)
- LPAR3 (lysophosphatidic acid receptor 3): (cancer enhanced, 21.4 nTPM)
- SLC44A4: (cancer enhanced, 27.9 nTPM)
- NXF2: (cancer enhanced, 9.9 nTPM)
- TRGJ2 (T cell receptor gamma joining 2): (cancer enriched, 23.8 nTPM)
- TMPRSS2: (cancer enriched, 267.6 nTPM)
- TDRD6: (cancer enriched, 2.9 nTPM)
- NCAM2 (neural cell adhesion molecule 2): (group enriched, 45.3 nTPM)
- SYT4: (cancer enhanced, 46.4 nTPM)
- STEAP2: (cancer enhanced, 90.6 nTPM)
- RNF229: (cancer enhanced, 17.6 nTPM)
- SPDEF (SAM pointed domain containing ETS transcription factor): (group enriched, 116.2 nTPM)
- AADAT: (cancer enhanced, 48.9 nTPM)
- C9orf152: (cancer enhanced, 18.0 nTPM)
- SLC22A2: (cancer enhanced, 1.3 nTPM)
- SIM2: (cancer enhanced, 38.6 nTPM)
- VSTM2A (V-set and transmembrane domain containing 2A): (group enriched, 4.5 nTPM)
- RPRML: (cancer enhanced, 8.0 nTPM)
- NME5: (cancer enhanced, 3.8 nTPM)
- PPM1E: (cancer enhanced, 7.8 nTPM)
- TTC6: (cancer enriched, 11.3 nTPM)
- PON1: (cancer enhanced, 2.4 nTPM)
- SI: (cancer enhanced, 1.7 nTPM)
- GRIN3A: (cancer enhanced, 3.6 nTPM)
- GNMT: (cancer enhanced, 8.8 nTPM)
- AMER3: (cancer enhanced, 1.8 nTPM)
- SERTM1: (group enriched, 6.6 nTPM)
- KLK3: (cancer enriched, 2405.5 nTPM)
- PLA1A: (cancer enhanced, 22.8 nTPM)
- SLC4A4: (cancer enhanced, 13.6 nTPM)
- MSMB (microseminoprotein beta): (cancer enriched, 295.9 nTPM)
- CRISP3: (cancer enhanced, 44.2 nTPM)
- TARP (TCR gamma alternate reading frame protein): (cancer enriched, 139.8 nTPM)
- PTGFR: (cancer enhanced, 6.4 nTPM)
- GTF2H2 (general transcription factor IIH subunit 2): (cancer enhanced, 35.0 nTPM)
- CYP4F8: (cancer enriched, 13.7 nTPM)
- EPHA6: (cancer enhanced, 7.6 nTPM)
- NFIX: (cancer enhanced, 157.9 nTPM)
- ABHD1: (cancer enhanced, 1.0 nTPM)
- RLN2: (cancer enhanced, 6.3 nTPM)
- LENEP (lens epithelial protein): (cancer enriched, 1.9 nTPM)
- APLN: (group enriched, 64.5 nTPM)
- FAM174B: (cancer enhanced, 66.4 nTPM)
- MMEL1: (cancer enhanced, 1.3 nTPM)
- ZBTB45: (cancer enhanced, 76.1 nTPM)
- ACADL: (cancer enhanced, 2.8 nTPM)
- CWH43: (cancer enriched, 16.8 nTPM)
- GKN2: (group enriched, 1.8 nTPM)
- ZNF728: (cancer enhanced, 1.4 nTPM)
- GUCY1A1 (guanylate cyclase 1 soluble subunit alpha 1): (cancer enhanced, 29.1 nTPM)
- ANO7: (cancer enhanced, 6.6 nTPM)
- CFAP69: (cancer enhanced, 13.0 nTPM)
- MYO6: (cancer enhanced, 146.4 nTPM)
- ENSG00000261793: (cancer enhanced, 2.4 nTPM)
- NETO1: (cancer enriched, 64.5 nTPM)
- HOMER2: (cancer enhanced, 80.8 nTPM)
- PDE9A: (cancer enhanced, 40.8 nTPM)
- ZNF350: (cancer enhanced, 31.5 nTPM)
- RAMP1: (cancer enhanced, 147.8 nTPM)
- TMEM45B: (cancer enhanced, 85.3 nTPM)
- VSTM5: (cancer enriched, 4.2 nTPM)
- COL21A1: (cancer enhanced, 9.2 nTPM)
- CLGN: (cancer enhanced, 40.4 nTPM)
- FOXD4L5: (cancer enhanced, 2.6 nTPM)
- FAM177B: (cancer enhanced, 1.2 nTPM)
- GPRIN2: (cancer enhanced, 8.1 nTPM)
- ITM2A: (group enriched, 105.4 nTPM)
- TRGV10 (T cell receptor gamma variable 10 (non-functional)): (group enriched, 1.6 nTPM)
- GPR4: (group enriched, 2.2 nTPM)
- LUZP2: (cancer enhanced, 5.7 nTPM)
- PLPP1: (cancer enhanced, 117.5 nTPM)
- ARFGEF3: (group enriched, 45.9 nTPM)
- CA4: (cancer enhanced, 7.4 nTPM)
- RALYL: (cancer enhanced, 4.1 nTPM)
- TRGV9: (cancer enriched, 55.9 nTPM)
- TBX3: (cancer enhanced, 73.8 nTPM)
- SFTPA2: (group enriched, 6.9 nTPM)
- TRGC1: (group enriched, 9.3 nTPM)
- SSX3: (cancer enhanced, 19.2 nTPM)
- PRAC2 (PRAC2 small nuclear protein): (group enriched, 44.6 nTPM)
- FRMPD2: (cancer enriched, 2.5 nTPM)
- KCNN2: (cancer enhanced, 28.6 nTPM)
- CHRNA2: (cancer enriched, 26.6 nTPM)
- TMEM210: (cancer enhanced, 2.0 nTPM)
- PGAM2: (cancer enhanced, 8.8 nTPM)
- CAMK2B: (cancer enhanced, 10.1 nTPM)
- ZNF613: (cancer enhanced, 24.6 nTPM)
- TTC36: (cancer enhanced, 1.3 nTPM)
- GRIN1: (cancer enhanced, 2.5 nTPM)
- PLEKHH1: (cancer enhanced, 16.0 nTPM)
- SYCE3: (cancer enriched, 12.9 nTPM)
- ACER1: (cancer enhanced, 1.1 nTPM)
- CCDC74B: (cancer enhanced, 19.8 nTPM)
- CDYL2: (cancer enhanced, 16.4 nTPM)
- APOF: (cancer enhanced, 1.0 nTPM)
- SLC22A3: (cancer enhanced, 30.0 nTPM)
- GLYATL1B: (group enriched, 1.8 nTPM)
- UNC80: (cancer enhanced, 3.0 nTPM)
- CFAP70: (cancer enhanced, 3.6 nTPM)
- ZBTB10: (cancer enhanced, 50.2 nTPM)
- FBXL17: (cancer enhanced, 31.9 nTPM)
- CDH26: (cancer enhanced, 8.9 nTPM)
- SLC25A48: (cancer enhanced, 3.9 nTPM)
- SCGN: (group enriched, 9.7 nTPM)
- CHRNE (cholinergic receptor nicotinic epsilon subunit): (cancer enhanced, 1.3 nTPM)
- RAB6D: (cancer enhanced, 1.6 nTPM)
- GDF15: (cancer enhanced, 802.0 nTPM)
- GUCY2D: (cancer enhanced, 1.1 nTPM)
- HPSE2: (group enriched, 2.1 nTPM)
- DIO1: (group enriched, 4.9 nTPM)
- RPS6KA6: (cancer enhanced, 7.2 nTPM)
- PPP1R1B: (group enriched, 56.6 nTPM)
- CHRM1 (cholinergic receptor muscarinic 1): (group enriched, 2.5 nTPM)

Gene class: Elevated expression in prostate cancer (cell line group)
